NKX3-2 (NK3 homeobox 2)
Homo sapiens, ChEA3 tissue library, liver

Content: genes co-expressed with the factor in samples of this tissue

Co-expressed genes (300):
HOXA11, DLX4, CITED1, LRP8, HOXD3, LRFN4, SLC6A6, EN2, CEP55, UNCX, HOXA10, GBX2, NXN, FLNA, SH3GL2, NEUROG2, SLC12A3, HCN2, HOXD11, DMRTA2, KIAA1549, NPTX1, FOXL2, PFKM, PODXL2,
TRIP13, RHOV, MNX1, SPATS2, GATA2, ISL2, PPM1G, HOXD8, EEF1A2, RNF182, ENAH, HOXA5, MYO10, PKN3, MYOF, LIMA1, SLC6A8, TEAD4, LMNB2, LLNLR-271C9.1, IRX4, FBXL16, CRTC3, HMX3, SLC7A5,
ABL1, RABL6, HOMER3, ZIC2, NCR3LG1, ATP6V0A4, LBX1, EEF2, HOXC9, GLP2R, PTPN14, TKT, SENP3, BCOR, PLEKHG4, CCT5, DNAAF5, ARF3, HOXC13, NCS1, CCDC140, PRDM12, FOXE1, JPH3, PALM,
BEGAIN, SPATA12, MAP4, FAM81A, SET, SMS, SMIM45, IGFL1P1, RPSA, FSCN2, GPR156, MPP2, CALHM3, MYO1E, CAD, CIZ1, SPDL1, TRIO, ANKRD13B, HOXC11, KCNJ12, YBX1, BCAR1, IMPDH1, PLCB3,
CHD3, CHRM4, OLR1, GSDME, RAB35, MN1, NACC1, CCN5, FBXO41, KHDRBS1, CDK16, EEF1A1, PIEZO1, CCT7, SP9, TEX36, CRIM1, SBK3, SPINDOC, GPRIN1, RGS20, HOXB6, UHRF1, NCAPD2, FOXN1,
FAM171A2, CAMSAP1, SNRNP200, SCRN1, RAX, NPM1, SNX12, FOXM1, TCFL5, GLCE, KHSRP, EYA4, EIF1P4, HOXD10, TMEM132A, ADAMTS18, IQGAP1, TOR4A, PLCD3, SYNGR3, FTSJ1, AFAP1, NUP188, HOXD9, TXNDC5,
LIMCH1, DBN1, ADGRB2, WNT10B, DYNC1H1, RP1-290F12.3, RPL12, BASP1, YKT6, SIM2, TCOF1, HPDL, MFSD12, EEF1G, PKM, GTF2F1, ADCY3, NKD2, SLC6A7, RP11-73M18.2, BACE2, CDC6, CCT6A, GTF3C4, RPLP0,
FGD1, CENPA, PIK3C2B, IPO7, PTDSS2, PNMA2, FRMD5, PHF19, LDHB, HOXA9, PAX3, SINHCAF, CBX2, HOXB8, CDR2L, ART1, CBX1, MMP17, ULBP1, HOXB7, EFTUD2, HOXC10, MCIDAS, RIBC1, CAVIN1,
PTBP1, RP11-5P18.10, BTBD3, C2CD4C, GNAS, ZMYND19, ZNF890P, NONO, ACLY, CCT8, KIF26A, HOXA7, TRAF3, GIP, SNX25, MAPRE1, ELF4, C1QL4, CCDC102A, SSRP1, PITPNM1, STIP1, RP11-424C20.2, RBM15B, PLIN3,
DHX37, KIF20A, KIF5B, OXCT1, ZNF860, AC090094.1, TBX1, NEURL1, EIF4H, APLN, SCARA3, ABCA3, TPD52L2, INCENP, HNRNPR, RP11-622C24.1, FJX1, RP11-810P12.1, PACS1, ANKRD52, RTL6, MYBL2, BHLHE23, GNA11, LAMA4,
TNPO1, LPCAT1, ARHGAP39, SLC38A1, HOXA6, MCM2, PLXND1, RFWD3, KDM1A, POLR3D, NCOR2, GTF2IRD1, RP11-573D15.1, TTL, CLCNKB, GAL, ODAD2, LY6K, SEMA3B, MGAT5B, KRT80, JADE2, PLP2, B4GALT2, RP11-216L13.21,
PRKCI, RAVER1, FZD2, DNAJC5, SLC34A3, MYO1C, HUWE1, DLG3, SPTAN1, TMEM237, CTXN1, RBMS2, THRA, SWAP70, NELFB, ARHGEF10, CTB-50L17.10, PKN1, AHRR, TLX3, SMARCD1, FBXL19, OSBPL10, ICE1, MICB
